Organism: Mus musculus (genes given as human orthologs)
Source: Harmonizome dataset MPO Gene-Phenotype Associations
Set type: phenotype
Association: gene-phenotype associations from phenotyping studies of knockout mice
Measurement: association by various assays depending on phenotype

Genes (318):
ACVR1, CACNA2D2, HDAC2, HELLS, EYA1, FGFR3, KDM4B, STARD5, IGF2, NOTO, LTBP3, SOX11, CCN3, DNM3OS, ANKRD13A, ADAMTS6, FZD9, LRP5, SMARCAD1, HAPLN1, RIPPLY2, COA5, FGFR2, GRHL3, ZIC3,
NPR3, HSPG2, HOXC8, GSC, LFNG, VANGL2, CHUK, MDFI, FST, RLBP1, ROR2, ZIC2, SFN, COL2A1, SGPL1, TTC21B, PHF20, TBX15, AXIN1, FOXC2, ASXL2, CLU, HOXD1, EHD1, HOXD3,
POFUT1, ARID4A, FBN1, MEOX1, IRF6, RING1, OAS1, ARPC2, COL10A1, DHRS3, LRP6, SELENON, FGFRL1, NOG, PORCN, SULF1, CYP26A1, KY, HOXA10, TGFB2, DLL3, PTH, PTK7, BMP4, PRRX1,
PDS5A, HOXA4, UBA2, KAT2A, UNCX, ATPAF2, HOXB8, TBX18, QRFPR, KIAA1217, RPS7, PHC1, PHEX, GLI3, BMAL1, RETREG3, SPNS2, ESR1, COL1A2, DACT1, SH3GL2, TM9SF4, ARL4D, RPL24, DSCC1,
EPHA2, TERT, PLXND1, HOXD10, DEAF1, ACAN, CBFB, HOXA11, BRDT, HOXD11, SFRP2, ATP7A, SLC44A5, GGT1, COMMD3-BMI1, HS2ST1, SLX4, HOXC10, USP14, HOXB9, FAM20C, CHST11, DLL1, MYCN, NDRG2,
HOXC13, FSTL1, SULF2, RARA, LASP1, TBX6, SMURF2, GLG1, MTF2, XBP1, JMJD1C, FKBP8, HOXB2, GNAI3, ITGB1BP1, GAS1, HOXC4, SEC23A, AFF3, CREBBP, ACVR2B, CRKL, HOXD13, HOXD9, NACC1,
SF3B1, ARID5B, HAT1, LRIG1, ZMPSTE24, PNN, FSHR, FTO, MTA1, TENM4, HYAL2, ARHGAP1, NPR2, PGAP1, SCN8A, SSBP3, ESCO1, SUPV3L1, CHRD, TASP1, DCHS1, FGF9, ASXL1, HOXC6, PCSK5,
SEMA3A, TRPM6, NDC1, TACC3, ZBTB16, SP7, TSHZ1, FAT4, NOTCH1, RNF2, BAG3, PKD1, FGF3, ANTXR1, DUSP4, EPCIP, FOSL2, HOXA9, DVL2, MLLT3, FOXC1, HOXA3, CBX2, SETMAR, LMO4,
PDGFRA, MSGN1, NKX3-2, SGSH, COL12A1, CLEC3B, PSIP1, HOXB3, HES7, PDS5B, PKDCC, RAI1, EIF2AK3, ACP2, TRAF4, SHH, RAB23, BMP7, APAF1, MYF5, CTSK, EFNA1, CDX2, CBX5, HOXA6,
PIP4K2B, GLI2, HOXD8, HOXC9, PRKG2, NFIX, SP8, GDF11, SCMH1, ZC3HC1, PRKD3, E2F6, MBTD1, PHC2, RTF1, PTHLH, LMX1A, BMPER, WNT3A, CCN2, BMPR2, KMT2A, WNT7A, FGFR1, HOXB5,
NRARP, MYSM1, PSEN1, PAX1, MYF6, DMRT2, MAP3K4, RPL38, MESP2, HOXA5, JAG2, LMNB1, RARG, GPR87, FGF23, EVC, CDKN1C, TBX1, HOXD4, NPPC, KDM7A, NELL1, HOXB13, HOXB6, TWSG1,
PDGFC, CDX1, WDR19, XPNPEP1, FLNB, CACNA1S, DYM, DNMT3B, PPP5C, PLAGL1, ENPP1, BTG2, TULP3, TAPT1, SUMF1, CPAP, WNT9A, SIX1, SYTL1, COL1A1, RARB, HDAC4, SUZ12, SLC35D1, PEX3,
KAT14, SOX5, ACP5, TCF15, CDX4, PYY, HOXB4, TBXT, SP3, IDUA, RIPPLY1, WNT5A, WFIKKN1, BMP5, SKI, PCGF2, RPS6KA3, KAT6A

Gene set: abnormal vertebrae morphology
any structural anomaly of the bony segments of the spinal column (Mammalian Phenotype Ontology, MP_0000137)
Link: http://www.informatics.jax.org/searches/Phat.cgi?id=MP:0000137
